Compound: PD082141
Species: Homo sapiens
Database: Probes & Drugs

Targets (4):
- CTSK (cathepsin K): biochemical pActivity 9.52
- CTSB (cathepsin B): biochemical pActivity 5.87
- CTSL (cathepsin L): biochemical pActivity 6.09
- CTSS (cathepsin S): biochemical pActivity 6.55
